Organism: Rattus norvegicus
Source: Rat Genome Database disease ontology annotations
Evidence codes: ISO sequence orthology

Genes annotated directly (1):
- Srd5a3 (steroid 5 alpha-reductase 3): ISO from CTD; ISO from OMIM; ISO from ClinVar PMID:21937992

Disease: Kahrizi syndrome
A syndrome that is characterized by mental retardation, cataracts, coloboma, kyphosis, and coarse facial features and has material basis in mutation in the SRD5A3 gene.
Identifier: DOID:0050807
Synonyms: intellectual disability-cataract-coloboma-kyphosis syndrome; intellectual disability, Kahrizi type; KHRZ; mental retardation, cataract, coloboma, and kyphosis, autosomal recessive
Parent terms: is a autosomal recessive disease; is a intellectual disability; is a coloboma; is a syndrome; is a kyphosis; is a cataract; is a Facies
